# Thymus

Organism: Homo sapiens
Source: Enrichr library Human Gene Atlas
Set type: genes expressed above or below average in a tissue or tissue sample
Resource: http://biogps.org/downloads/

Genes (68):
TCF12, CASP2, TOX, SH3TC1, SSBP2, SOX4, CD99, ARHGEF7, MZB1, MDM4, JRK, MPHOSPH9, PNMA8A, LCK, LY75, PLCH1, CCL19, CD1A, CD1C, MXD4, RALY, TOX2, HDAC7, CCR9, CD1E,
PAFAH2, TRBC1, LEF1, CD3G, MAST4, ELOVL4, FBXL12, PIK3C2B, RAG1, CCL25, PAX1, HIPK1, SPRED2, TRAC, MTRFR, CCL18, GFI1, PVRIG, PRSS16, CHRNA3, CTSV, MED1, CD8A, TOR1AIP2, CD8B,
MLIP, TBATA, BCOR, ADA, SLC7A3, SIT1, SATB1, SH2D1A, CD1B, ATP2A3, NFATC3, PCBP2, LETM1, LDLRAD4, SLC7A6OS, ITM2A, DDX23, PTPN7
